Organism: Homo sapiens
Source: Enrichr library BioPlex 2017
Set type: proteins that physically interact with the named protein or belong to its complex
Resource: http://bioplex.hms.harvard.edu/

Genes (15):
ITM2B, RMND1, PTCH1, SDF4, SSRP1, DKK3, HTR3C, CRP, SEL1L, PON2, MPPE1, ATP23, MAD2L2, LYZL1, FBXO2

Gene list: CHST12
